GO term: epithelial cell development
Species: Mus musculus
Database: Gene Ontology annotations
Description: The process whose specific outcome is the progression of an epithelial cell over time, from its formation to the mature structure. An epithelial cell is a cell usually found in a two-dimensional sheet with a free surface.
Identifier: GO:0002064
Parent terms: is a cell development; part of epithelial cell differentiation
Child terms with annotated genes: endothelial cell development (59); columnar/cuboidal epithelial cell development (26); epithelial cell maturation (18); pancreatic A cell development (1); type B pancreatic cell development (18); keratinocyte development (19); epithelial cell morphogenesis (51); Sertoli cell development (25); lens fiber cell development (16); glomerular mesangial cell development (5); glomerular epithelial cell development (13)
Aspect: biological process
Evidence codes: IDA direct assay; IEA electronic annotation; IMP mutant phenotype; ISO sequence orthology

Genes annotated directly (14):
- Esr1 (estrogen receptor 1 (alpha)): acts upstream of or within, IMP (occurs in seminiferous tubule epithelium; results in development of epithelial cell) PMID:18755802 | involved in, IEA
- Pax6 (paired box 6): involved in, ISO
- Onecut2 (one cut domain, family member 2): acts upstream of or within, IMP (occurs in dorsal pancreatic duct of pancreas body; results in development of ciliated epithelial cell) PMID:16472605; IMP (occurs in ventral pancreatic duct; results in development of ciliated epithelial cell) PMID:16472605; IMP (occurs in dorsal pancreatic duct of pancreas tail; results in development of ciliated epithelial cell) PMID:16472605
- Adamtsl4 (ADAMTS-like 4): acts upstream of or within, IMP (results in development of retinal pigment epithelial cell) PMID:26405179
- Stx2 (syntaxin 2): involved in, ISO
- Slc4a5 (solute carrier family 4, sodium bicarbonate cotransporter, member 5): acts upstream of or within, IMP (occurs in choroid plexus) PMID:21705333
- Slc9a4 (solute carrier family 9 (sodium/hydrogen exchanger), member 4): acts upstream of or within, IMP (results in development of parietal cell) PMID:15684419
- Muc2 (mucin 2): acts upstream of or within, IMP (results in development of goblet cell) PMID:11872843
- B4galt1 (UDP-Gal:betaGlcNAc beta 1,4- galactosyltransferase, polypeptide 1): acts upstream of or within, IMP (occurs in intestinal villus; results in development of epithelial cell) PMID:9155011
- E2f4 (E2F transcription factor 4): acts upstream of or within, IMP (occurs in respiratory tract epithelium; results in development of ciliated epithelial cell) PMID:17383628
- Cxcr4 (C-X-C motif chemokine receptor 4): involved in, ISO
- Hydin (HYDIN, axonemal central pair apparatus protein): acts upstream of or within, IMP (occurs in trachea epithelium; results in development of ciliated epithelial cell) PMID:18250199
- Onecut1 (one cut domain, family member 1): acts upstream of or within, IMP (occurs in dorsal pancreatic duct of pancreas body; results in development of ciliated epithelial cell) PMID:16472605; IMP (occurs in ventral pancreatic duct; results in development of ciliated epithelial cell) PMID:16472605; IMP (occurs in dorsal pancreatic duct of pancreas tail; results in development of ciliated epithelial cell) PMID:16472605
- Trp63 (transformation related protein 63): acts upstream of or within, IMP (occurs in cornea epithelium) PMID:21127502; IDA (occurs in epidermis spinous layer; results in development of keratinocyte) PMID:16601749; IDA (occurs in epidermis granular layer; results in development of keratinocyte) PMID:16601749; IDA (occurs in epidermis cornified layer; results in development of keratinocyte) PMID:16601749; 1 more

Genes annotated directly: involved in, IEA (4):
Dll1 Dsp Esr2 Plec

Further genes annotated to more specific terms (216):
Abca12, Abcb1b, Abi2, Acta2, Adam7, Adrm1, Afdn, Agt, Akap9, Akr1b1, Amotl2, Ampd2, Ar, Arhgef26, Arid4a, Arid4b, Asxl1, Atf4, Atrx, Axdnd1, Bcl11b, Bfsp1, Bfsp2, Bmp4, Bmp5,
Bmp6, C1galt1, Ccdc88c, Ccm2, Cdh1, Cdh2, Cdh5, Cdk6, Cdsn, Cgn, Cldn1, Cldn3, Clic4, Cnmd, Col18a1, Cryaa, Crygb, Cst3, Cul3, Dact2, Dicer1, Dmd, Dmrt1, Dnase1l2, Epb41l5,
Epha2, Exph5, Ezr, F11r, F2rl1, Fasn, Fat1, Fem1b, Fer, Fgfr2, Fgfr3, Flna, Flnb, Fndc3a, Fosl2, Foxa1, Foxc2, Foxj1, Foxp3, Frmd6, Frs2, Fshr, Gata1, Gja1, Gpat4,
Gpr4, Gpx1, Grhl2, Gsdmc2, Hapln2, Heg1, Hif1a, Hoxa13, Hoxa5, Hoxb13, Hpse, Hrh2, Hsd17b4, Icam1, Id1, Ift22, Ift27, Ift74, Ift88, Ihh, Il6st, Insm1, Iqgap1, Jag1, Jmjd1c,
Kcne1, Kctd10, Kdf1, Klf5, Krt10, Krt2, Lamb2, Luzp1, Magi1, Magi2, Map3k1, Map7, Marveld2, Met, Mir203, Mir205, Mir214, Mir375, Mir503, Mir541, Mir7-1, Mir7-2, Mir874, Msn, Myadm,
Myd88, Myo1e, Nkx2-2, Nkx3-2, Nkx6-1, Notch1, Notch2, Notch4, Nphs1, Nphs2, Nr5a2, Ntrk1, Nup210l, Palld, Pard3, Pde2a, Pde4d, Pdgfb, Pdpk1, Pecam1, Pgr, Pkhd1, Plod3, Podxl, Pof1b,
Ppp1r16b, Prdm1, Prox1, Prox2, Psap, Ptprs, Rab13, Rab25, Rac1, Rap1a, Rap1b, Rap2c, Rapgef1, Rapgef2, Rapgef3, Rara, Rarb, Rarg, Rdx, Rfx3, Rilpl1, Rilpl2, Rnase10, Robo4, Rock1,
Ros1, Scrib, Sfn, Sgms1, Shroom3, Sidt2, Sipa1l3, Six3, Smarca4, Smo, Sox18, Sox3, Sox8, Sox9, Spdef, Spint2, Src, St14, Stc1, Tbc1d20, Tfap2a, Tfap2c, Tfcp2l1, Tgfb1, Tigar,
Tjp1, Tjp2, Tjp3, Tmem79, Tmigd1, Tmod1, Tnmd, Ubiad1, Vezf1, Vim, Vsig1, Wnt5a, Wt1, Xbp1, Yap1, Yipf6
